GO term: regulation of brown fat cell differentiation
Species: Bos taurus
Database: Gene Ontology annotations
Description: Any process that modulates the rate, frequency, or extent of brown fat cell differentiation. Brown fat cell differentiation is the process in which a relatively unspecialized cell acquires specialized features of a brown adipocyte, an animal connective tissue cell involved in adaptive thermogenesis. Brown adipocytes contain multiple small droplets of triglycerides and a high number of mitochondria.
Identifier: GO:0090335
Parent terms: is a regulation of fat cell differentiation
Regulates: regulates brown fat cell differentiation
Child terms with annotated genes: positive regulation of brown fat cell differentiation (11); negative regulation of brown fat cell differentiation (3)
Aspect: biological process
Evidence codes: IEA electronic annotation; ISS sequence or structural similarity

Genes annotated directly (3):
- FTO (FTO alpha-ketoglutarate dependent dioxygenase): involved in, IEA
- LEP (leptin): involved in, IEA; ISS
- SIRT1 (sirtuin 1): involved in, IEA

Further genes annotated to more specific terms (14):
- A0AAA9SF07
- BMP7 (bone morphogenetic protein 7)
- CBX4 (chromobox 4)
- FLCN (folliculin)
- METRNL (meteorin like, glial cell differentiation regulator)
- NAPEPLD (N-acyl phosphatidylethanolamine phospholipase D)
- PIM1 (Pim-1 proto-oncogene, serine/threonine kinase)
- PIN1 (peptidylprolyl cis/trans isomerase, NIMA-interacting 1)
- PTGS2 (prostaglandin-endoperoxide synthase 2)
- RREB1 (ras responsive element binding protein 1)
- SIX1 (SIX homeobox 1)
- SLC7A10 (solute carrier family 7 member 10)
- TFE3 (transcription factor binding to IGHM enhancer 3)
- VSTM2A (V-set and transmembrane domain containing 2A)
